# DPF2 (double PHD fingers 2) (part 2 of 7)

Organism: Homo sapiens
Source: GTRD 20.06
Method: at least one ChIP-seq meta-cluster of the factor in the promoter, -1000 to +100 bp from the transcription start site

Bound genes, continued:
BNIP3, BNIP3L, BOC, BOD1, BOD1L1, BOK, BOLA1, BOLA2P3, BOLA3, BOLA3-DT, BOP1, BORA, BORCS5, BORCS7, BORCS8, BPGM, BPHL, BPI, BPIFC, BPNT1, BPNT2, BPTF, BRAF, BRAP, BRAT1,
BRCA1, BRCA2, BRCC3, BRCC3P1, BRD1, BRD10, BRD2, BRD3, BRD3OS, BRD4, BRD7, BRD9, BRD9P1, BRF1, BRF2, BRI3, BRI3BP, BRICD5, BRINP2, BRINP3, BRINP3-DT, BRIX1, BRK1, BRME1, BRMS1,
BRMS1L, BROX, BRPF1, BRPF3, BRSK1, BRSK2, BRWD1, BRWD3, BSCL2, BSDC1, BSG, BSN, BSN-DT, BST1, BST2, BTBD1, BTBD10, BTBD16, BTBD19, BTBD2, BTBD3, BTBD6, BTBD7, BTBD8, BTBD9,
BTD, BTF3L4, BTF3P6, BTG1, BTG2, BTG2-DT, BTG3, BTG3-AS1, BTK, BTN2A2, BTN2A3P, BTN3A2, BTN3A3, BTNL12P, BTNL9, BTRC, BUB1B, BUD13, BUD13-DT, BUD23, BUD31, BX284668.6, BX323046.1, BX539320.1, BX649601.1,
BYSL, BZW1, BZW1-AS1, BZW2, C10orf143, C10orf88, C10orf88B, C10orf95-AS1, C11orf21, C11orf24, C11orf42, C11orf58, C11orf68, C11orf71, C11orf86, C11orf91, C11orf96, C11orf98, C12orf42, C12orf56, C12orf57, C12orf60, C12orf75, C12orf75-AS1, C12orf76,
C14orf119, C14orf93, C15orf32, C15orf40, C15orf61, C15orf62, C16orf46, C16orf46-AS1, C16orf54, C16orf86, C16orf95, C16orf95-DT, C17orf107, C17orf113, C17orf114, C17orf58, C17orf67, C17orf75, C18orf32, C18orf54, C19orf12, C19orf25, C19orf33, C19orf38, C19orf44,
C19orf47, C19orf48P, C19orf53, C19orf81, C1D, C1GALT1, C1GALT1C1, C1orf105, C1orf122, C1orf141, C1orf159, C1orf162, C1orf167, C1orf167-AS1, C1orf174, C1orf198, C1orf21, C1orf21-DT, C1orf216, C1orf220, C1orf226, C1orf35, C1orf50, C1orf52, C1orf53,
C1orf54, C1orf74, C1QA, C1QB, C1QBP, C1QL1, C1QL2, C1QL4, C1QTNF1, C1QTNF6, C1QTNF9, C1R, C1RL, C1RL-AS1, C1S, C2, C2-AS1, C20orf141, C20orf203, C20orf204, C20orf96, C21orf58, C21orf91, C22orf39, C22orf42,
C22orf46P, C2CD2, C2CD2L, C2CD3, C2CD4C, C2CD4D, C2CD5, C2orf15, C2orf42, C2orf68, C2orf69, C2orf76, C2orf92, C3, C3AR1, C3orf18, C3orf38, C3orf49, C3orf62, C3orf80, C3orf86P, C3P1, C4BPA, C4BPB, C4orf17,
C4orf33, C4orf36, C4orf46, C4orf51, C5AR1, C5AR2, C5orf15, C5orf22, C5orf24, C5orf34, C5orf46, C5orf47, C5orf52, C6orf118, C6orf120, C6orf132, C6orf136, C6orf15, C6orf47, C6orf52, C6orf62, C6orf89, C7, C7orf25, C8G,
C8orf33, C8orf44, C8orf58, C8orf74, C8orf76, C8orf82, C9, C9orf163, C9orf40, C9orf43, C9orf72, C9orf85, CA1, CA11, CA12, CA13, CA14, CA2, CA4, CA5B, CA5BP1, CA8, CA9, CAAP1, CAB39,
CABCOCO1, CABIN1, CABLES1, CABLES2, CABP1, CABP1-DT, CABYR, CACFD1, CACHD1, CACNA1A, CACNA1D, CACNA1E, CACNA1G, CACNA1H, CACNA2D1, CACNA2D4, CACNB1, CACNB3, CACNB4, CACNG6, CACTIN, CACTIN-AS1, CACUL1, CACYBP, CAD,
CADM1, CADM4, CADPS2, CAGE1, CALB1, CALB2, CALCB, CALCOCO1, CALCOCO2, CALCR, CALCRL, CALD1, CALHM1, CALHM2, CALHM3, CALHM5, CALHM6, CALM1, CALM2, CALM3, CALML4, CALR, CALR3, CALU, CAMK1,
CAMK1D, CAMK1G, CAMK2B, CAMK2D, CAMK2G, CAMK2N1, CAMK2N2, CAMK4, CAMKK1, CAMKK2, CAMKMT, CAMKV, CAMLG, CAMP, CAMSAP1, CAMSAP2, CAMSAP3, CAMTA1, CAMTA2, CAND1, CAND2, CANT1, CANX, CAP1, CAP1P2,
CAP2, CAPG, CAPN1, CAPN1-AS1, CAPN10, CAPN10-DT, CAPN12, CAPN14, CAPN15, CAPN2, CAPN3, CAPN5, CAPN7, CAPN8, CAPNS1, CAPRIN1, CAPRIN2, CAPS2, CAPZA1, CAPZA2, CAPZB, CARD10, CARD16, CARD19, CARD6,
CARD8, CARD8-AS1, CARD9, CARF, CARHSP1, CARHSP1-DT, CARM1, CARMIL1, CARMIL2, CARNMT1, CARS1, CARS2, CASC11, CASC18, CASC2, CASC3, CASC9, CASD1, CASK, CASKIN2, CASP1, CASP2, CASP3, CASP4, CASP5,
CASP6, CASP7, CASP8, CASP9, CASQ1, CASS4, CAST, CASTOR1, CASTOR2, CASTOR3P, CASZ1, CAT, CATIP, CATIP-AS1, CATSPER1, CATSPER2P1, CATSPERB, CATSPERD, CATSPERE, CATSPERG, CAV1, CAV2, CAV2-DT, CAVIN1, CBARP,
CBFA2T2, CBFA2T3, CBFB, CBL, CBLB, CBLL1, CBLN2, CBLN3, CBR3, CBR3-AS1, CBR4, CBX1, CBX2, CBX3, CBX3P2, CBX4, CBX5, CBX6, CBX7, CBX8, CBY1, CC2D1A, CC2D1B, CC2D2A, CC2D2B,
CCAR1, CCAR2, CCDC102A, CCDC102B, CCDC106, CCDC107, CCDC110, CCDC112, CCDC116, CCDC117, CCDC12, CCDC121, CCDC124, CCDC125, CCDC126, CCDC127, CCDC13, CCDC134, CCDC136, CCDC137, CCDC137P1, CCDC138, CCDC14, CCDC142, CCDC144CP,
CCDC144NL, CCDC146, CCDC146-AS1, CCDC149, CCDC15, CCDC150, CCDC157, CCDC158, CCDC159, CCDC160, CCDC162P, CCDC169, CCDC169-SOHLH2, CCDC170, CCDC171, CCDC174, CCDC18, CCDC180, CCDC183, CCDC184, CCDC186, CCDC190, CCDC191, CCDC192, CCDC194,
CCDC22, CCDC24, CCDC25, CCDC28B, CCDC3, CCDC30, CCDC33, CCDC34, CCDC38, CCDC39-AS1, CCDC40, CCDC42, CCDC43, CCDC47, CCDC51, CCDC57, CCDC59, CCDC6, CCDC61, CCDC62, CCDC63, CCDC66, CCDC69, CCDC7, CCDC70,
CCDC71, CCDC71L, CCDC74A, CCDC74B, CCDC77, CCDC8, CCDC80, CCDC82, CCDC83, CCDC85A, CCDC85C, CCDC86, CCDC87, CCDC88A, CCDC88B, CCDC88C, CCDC88C-DT, CCDC89, CCDC9, CCDC91, CCDC92, CCDC92B, CCDC93, CCDC97, CCDC9B,
CCER2, CCHCR1, CCIN, CCL15, CCL2, CCL22, CCL23, CCL24, CCL25, CCL26, CCL27, CCL3, CCL3-AS1, CCL3L3, CCL4, CCL4L2, CCL5, CCL7, CCM2, CCM2L, CCN1, CCN2, CCN3, CCN5, CCNA1,
CCNA2, CCNB1, CCNB1IP1, CCNB2, CCNB3, CCNC, CCND1, CCND2, CCND2-AS1, CCND3, CCNDBP1, CCNE1, CCNE2, CCNG1, CCNG2, CCNH, CCNI, CCNJ, CCNJL, CCNK, CCNL1, CCNL2, CCNQ, CCNT1, CCNT2,
CCNY, CCNYL1, CCNYL2, CCP110, CCPG1, CCR1, CCR10, CCR2, CCR3, CCR4, CCR5AS, CCR6, CCR7, CCRL2, CCS, CCSAP, CCSER2, CCT2, CCT3, CCT4, CCT5, CCT6A, CCT6B, CCT6P1, CCT6P3,
CCT7, CCZ1, CCZ1B, CCZ1P1, CD101, CD109, CD109-AS1, CD151, CD163, CD163L1, CD164, CD180, CD19, CD1C, CD1D, CD1E, CD200R1L, CD209, CD22, CD226, CD24, CD244, CD274, CD276, CD28,
CD2AP, CD2BP2, CD300A, CD300C, CD300LB, CD300LD, CD300LF, CD300LG, CD320, CD33, CD34, CD37, CD3D, CD4, CD40, CD44, CD44-DT, CD46, CD47, CD48, CD52, CD53, CD55, CD58, CD59,
CD6, CD63, CD63-AS1, CD68, CD70, CD72, CD74, CD79A, CD79B, CD80, CD81, CD81-AS1, CD82, CD83, CD84, CD86, CD8A, CD9, CD93, CD99, CD99L2, CD99P1, CDADC1, CDAN1, CDC123,
CDC14A, CDC14B, CDC20, CDC20-DT, CDC25B, CDC25C, CDC26, CDC27, CDC34, CDC37, CDC37L1, CDC37L1-DT, CDC40, CDC42, CDC42BPA, CDC42BPB, CDC42BPG, CDC42EP1, CDC42EP2, CDC42EP3, CDC42EP4, CDC42EP5, CDC42SE1, CDC42SE2, CDC45,
CDC50A, CDC5L, CDC6, CDC7, CDC73, CDCA2, CDCA3, CDCA4, CDCA5, CDCA7, CDCA7L, CDCP2, CDH1, CDH11, CDH13-AS2, CDH15, CDH17, CDH18, CDH22, CDH23, CDH24, CDH26, CDH3, CDH5, CDH8,
CDHR1, CDHR2, CDHR3, CDHR4, CDIN1, CDIP1, CDIPT, CDIPTOSP, CDK1, CDK11A, CDK11B, CDK12, CDK13, CDK14, CDK15, CDK16, CDK17, CDK18, CDK19, CDK2, CDK20, CDK2AP1, CDK2AP2, CDK3, CDK4,
CDK5, CDK5P1, CDK5R1, CDK5R2, CDK5RAP1, CDK5RAP2, CDK5RAP3, CDK6, CDK6-AS1, CDK7, CDK8, CDK9, CDKAL1, CDKL1, CDKL3, CDKL4, CDKN1A, CDKN1B, CDKN2A, CDKN2AIP, CDKN2B-AS1, CDKN2C, CDKN2D, CDNF, CDON,
CDPF1, CDR2, CDR2-DT, CDRT15P3, CDRT4, CDS1, CDS2, CDT1, CDV3, CDX2, CDYL, CDYL-AS1, CDYL2, CEACAM1, CEACAM16-AS1, CEACAM19, CEACAM21, CEACAM3, CEACAM4, CEACAM7, CEBPA, CEBPA-DT, CEBPB, CEBPB-AS1, CEBPD,
CEBPE, CEBPG, CEBPZ, CECR2, CECR3, CELA2A, CELA2B, CELF1, CELF2, CELF3, CELF4, CELF5, CELF6, CELSR1, CELSR2, CELSR3, CEMIP, CEMIP2, CEMP1, CENATAC, CEND1, CENPA, CENPB, CENPBD1P, CENPE,
CENPF, CENPH, CENPI, CENPK, CENPL, CENPM, CENPO, CENPP, CENPQ, CENPS, CENPS-CORT, CENPT, CENPU, CENPV, CENPW, CEP112, CEP120, CEP126, CEP128, CEP131, CEP135, CEP15, CEP152, CEP162, CEP164,
CEP170, CEP19, CEP192, CEP20, CEP250, CEP290, CEP295, CEP295NL, CEP350, CEP43, CEP44, CEP55, CEP57, CEP57L1, CEP63, CEP68, CEP70, CEP72, CEP76, CEP78, CEP83, CEP83-DT, CEP85, CEP85L, CEP89,
CEP95, CEP97, CEPT1, CERCAM, CEROX1, CERS2, CERS4, CERS5, CERS6, CERS6-AS1, CERT1, CES1, CES2, CETN3, CETN3-AS1, CFAP107, CFAP119, CFAP126, CFAP141, CFAP144, CFAP157, CFAP161, CFAP184, CFAP20, CFAP206,
CFAP20DC, CFAP20DC-AS1, CFAP210, CFAP221, CFAP251, CFAP263, CFAP276, CFAP298, CFAP298-TCP10L, CFAP36, CFAP410, CFAP418, CFAP43, CFAP52, CFAP53, CFAP54, CFAP57, CFAP61, CFAP65, CFAP68, CFAP69, CFAP73, CFAP74, CFAP77, CFAP90,
CFAP91, CFAP95, CFAP97, CFAP97D1, CFAP99, CFB, CFD, CFDP1, CFH, CFL1, CFL1P1, CFL2, CFLAR, CFLAR-AS1, CFP, CGAS, CGB1, CGB7, CGGBP1, CGN, CGRRF1, CH25H, CHAC1, CHAC2, CHADL,
CHAF1A, CHAF1B, CHAMP1, CHCHD1, CHCHD10, CHCHD2, CHCHD2P1, CHCHD3, CHCHD4, CHCHD5, CHCHD6, CHCHD7, CHCT1, CHD1, CHD1L, CHD2, CHD3, CHD4, CHD5, CHD6, CHD7, CHD8, CHD9, CHEK1, CHEK2,
CHFR, CHGB, CHI3L1, CHI3L2, CHIC2, CHID1, CHILL1, CHIT1, CHKA, CHKB, CHKB-CPT1B, CHKB-DT, CHLSN, CHM, CHML, CHMP1A, CHMP1B, CHMP2A, CHMP2B, CHMP3, CHMP4A, CHMP4B, CHMP5, CHMP6, CHMP7,
CHN1, CHN2, CHP1, CHPF, CHPF2, CHPT1, CHRAC1, CHRD, CHRM3, CHRM3-AS2, CHRNA1, CHRNA10, CHRNA5, CHRNA6, CHRNA7, CHRNB4, CHRNE, CHROMR, CHST10, CHST11, CHST12, CHST13, CHST14, CHST15, CHST2,
CHST3, CHST4, CHST6, CHST7, CHSY1, CHTF18, CHTF8, CHTOP, CHUK, CHURC1, CHURC1-FNTB, CIAO1, CIAO2A, CIAO2B, CIAO3, CIAPIN1, CIB1, CIB2, CIB3, CIB4, CIBAR1, CIBAR1-DT, CIC, CIDEB, CIDEC,
CIDECP1, CIITA, CILK1, CILP, CILP2, CIMAP1B, CIMAP1C, CIMAP3, CIMIP5, CIMIP6, CINP, CIP2A, CIPC, CIRBP, CIROZ, CISD1, CISD2, CISD3, CISH, CISTR, CIT, CITED1, CITED2, CIZ1, CKAP2,
CKAP2-DT, CKAP2L, CKAP4, CKAP5, CKB, CKLF, CKLF-CMTM1, CKMT2-AS1, CKS1B, CKS2, CLASP1, CLASP2, CLASRP, CLBA1, CLC, CLCC1, CLCF1, CLCN1, CLCN2, CLCN3, CLCN4, CLCN6, CLCN7, CLDN1, CLDN12,
CLDN14, CLDN14-AS1, CLDN15, CLDN16, CLDN23, CLDN4, CLDN5, CLDN6, CLDN7, CLDND1, CLDND1-AS1, CLDND2, CLEC10A, CLEC11A, CLEC12A, CLEC16A, CLEC17A, CLEC2A, CLEC2D, CLEC4A, CLEC4E, CLEC4G, CLEC4M, CLEC4OP, CLEC6A,
CLEC7A, CLEC9A, CLECL1P, CLGN, CLHC1, CLIC1, CLIC2, CLIC3, CLIC4, CLIC5, CLINT1, CLIP1, CLIP2, CLIP4, CLK1, CLK2, CLK3, CLK4, CLMB, CLMP, CLN3, CLN5, CLN6, CLN8, CLN8-AS1,
CLNK, CLNS1A, CLOCK, CLP1, CLPB, CLPP, CLPTM1, CLPTM1L, CLPX, CLSPN, CLSTN1, CLSTN3, CLTA, CLTB, CLTC, CLTCL1, CLU, CLUH, CLUL1, CLVS1, CLYBL, CMAHP, CMAS, CMBL, CMC1,
CMC2, CMC4, CMIP, CMKLR1, CMKLR2, CMPK1, CMPK1P2, CMPK2, CMTM3, CMTM4, CMTM6, CMTM7, CMTR1, CMTR2, CNBD2, CNBP, CNDP2, CNEP1R1, CNGA1, CNGA4, CNGB1, CNIH1, CNIH2, CNIH3, CNIH3-AS2,
CNIH4, CNKSR1, CNKSR3, CNN1, CNN2, CNN3, CNNM2, CNNM4, CNOT1, CNOT10, CNOT12, CNOT2, CNOT3, CNOT4, CNOT6, CNOT6L, CNOT7, CNOT8, CNOT9, CNP, CNPPD1, CNPY1, CNPY2, CNPY4, CNR2,
CNRIP1, CNST, CNTD1, CNTF, CNTLN, CNTN4, CNTNAP1, CNTNAP2, CNTRL, CNTROB, COA1, COA3, COA4, COA5, COA6, COA6-AS1, COA7, COA8, COASY, COBL, COBLL1, COCH, COG1, COG2, COG3,
COG4, COG5, COG6, COG8, COIL, COL11A1, COL11A2, COL12A1, COL13A1, COL16A1, COL19A1, COL1A1, COL20A1, COL23A1, COL26A1, COL27A1, COL2A1, COL3A1, COL4A2, COL6A1, COL6A2, COL6A4P1, COL7A1, COL8A1, COL9A2,
COL9A3, COLEC11, COLGALT1, COLGALT2, COLQ, COMMD1, COMMD10, COMMD2, COMMD3, COMMD3-BMI1, COMMD4, COMMD5, COMMD5P1, COMMD6, COMMD7, COMMD8, COMMD9, COMP, COMT, COMTD1, COP1, COPA, COPB1, COPB2, COPB2-DT,
COPE, COPG1, COPG2, COPRS, COPS2, COPS3, COPS4, COPS5, COPS6, COPS7A, COPS7B, COPS8, COPS8-DT, COPS9, COPZ1, COQ10A, COQ10B, COQ2, COQ3, COQ4, COQ5, COQ6, COQ7, COQ7-DT, COQ8A,
COQ8B, COQ9, CORO1A, CORO1B, CORO1C, CORO2A, CORO2B, CORO6, CORO7, CORO7-PAM16, COTL1, COX10, COX10-DT, COX11, COX14, COX16, COX17, COX18, COX19, COX20, COX4I1, COX5A, COX5B, COX5BP2, COX6A1,
COX6B2, COX6C, COX6CP14, COX6CP5, COX6CP7, COX7A2, COX7A2L, COX7C, COX7CP3, COX8A, COXFA4, COXFA4L2, COXFA4L3, CP, CPA1, CPA4, CPA6, CPAMD8, CPAP, CPB2, CPB2-AS1, CPD, CPE, CPEB1, CPEB1-AS1,
CPEB2, CPEB2-DT, CPEB3, CPEB4, CPED1, CPLANE1, CPLX1, CPLX2, CPLX3, CPM, CPNE1, CPNE2, CPNE3, CPNE4, CPNE5, CPNE7, CPNE8, CPOX, CPPED1, CPQ, CPS1, CPSF1, CPSF2, CPSF3, CPSF4,
CPSF4L, CPSF6, CPSF7, CPT1A, CPT1B, CPT1C, CPT2, CPTP, CPVL, CPXM1, CR1, CR559946.2, CR936218.1, CRABP2, CRACD, CRACDL, CRACR2A, CRACR2B, CRADD, CRAMP1, CRAT, CRB1, CRB2, CRB3, CRBN,
CRCP, CREB1, CREB3, CREB3L1, CREB3L2, CREB3L2-AS1, CREB3L3, CREB3L4, CREB5, CREBBP, CREBL2, CREBRF, CREBZF, CREG1, CREG2, CRELD1, CRELD2, CREM, CRIM1, CRIM1-DT, CRIP1, CRIP2, CRIP3, CRISP1, CRISPLD1,
CRISPLD2, CRK, CRKL, CRLF1, CRLF2, CRLF3, CRLS1, CRNKL1, CROCC, CROCCP2, CROCCP3, CROT, CRPPA, CRPPA-AS1, CRTAM, CRTAP, CRTC1, CRTC2, CRTC3, CRTC3-AS1, CRX, CRY1, CRY2, CRYAB, CRYBB1,
CRYBB2, CRYBB2P1, CRYBG1, CRYBG2, CRYBG3, CRYGC, CRYGGP, CRYGN, CRYGS, CRYL1, CRYM, CRYZ, CRYZL1, CRYZL2P, CRYZL2P-SEC16B, CS, CSAD, CSDE1, CSE1L-DT, CSF1, CSF1R, CSF2, CSF2RA, CSF2RB, CSF2RBP1,
CSF3R, CSGALNACT1, CSGALNACT2, CSGALNACT2-DT, CSH2, CSHL1, CSK, CSKMT, CSMD1, CSMD2, CSMD3, CSNK1A1, CSNK1A1L, CSNK1D, CSNK1E, CSNK1G1, CSNK1G2, CSNK1G2-AS1, CSNK1G3, CSNK2A1, CSNK2A2, CSNK2B, CSPG4, CSPG4P13, CSPP1,
CSRNP1, CSRNP2, CSRP1, CSRP1-AS1, CSRP2, CST13P, CST3, CST5, CST6, CST7, CSTA, CSTB, CSTBP1, CSTF1, CSTF2, CSTF2T, CSTF3, CSTF3-DT, CSTPP1, CT45A1, CT62, CT66, CT69, CT75, CTB-30L5.1,
CTBP1, CTBP1-AS, CTBP1-DT, CTBP2, CTC1, CTCF, CTDNEP1, CTDP1, CTDSP1, CTDSP2, CTDSPL2, CTH, CTIF, CTNNA1, CTNNA1-AS1, CTNNA2, CTNNAL1, CTNNB1, CTNNBIP1, CTNNBL1, CTNND1, CTNND2, CTNS, CTPS1, CTPS2,
CTR9, CTSA, CTSB, CTSC, CTSD, CTSE, CTSG, CTSH, CTSL, CTSO, CTSS, CTSV, CTSZ, CTTN, CTTNBP2, CTTNBP2NL, CTU1, CTU2, CTXN1, CUEDC1, CUEDC2, CUL1, CUL2, CUL3, CUL4A,
CUL4B, CUL5, CUL7, CUTA, CUX1, CUZD1, CWC15, CWC25, CWC27, CWF19L1, CWF19L2, CX3CR1, CXADR, CXCL10, CXCL12, CXCL16, CXCL2, CXCL8, CXCR1, CXCR2, CXCR3, CXCR4, CXorf38, CXorf58, CXorf65,
CXXC1, CXXC5, CXXC5-AS1, CYB561, CYB561A3, CYB561D1, CYB561D2, CYB5A, CYB5B, CYB5D1, CYB5D2, CYB5R2, CYB5R3, CYB5R4, CYB5R5, CYBA, CYBB, CYBC1, CYBRD1, CYC1, CYCS, CYFIP1, CYFIP2, CYGB, CYLD,
CYP11A1, CYP17A1, CYP19A1, CYP1A1, CYP1B1, CYP1B1-AS1, CYP20A1, CYP24A1, CYP26A1, CYP26B1, CYP27A1, CYP27B1, CYP2E1, CYP2R1, CYP2S1, CYP2T1P, CYP2U1, CYP2W1, CYP39A1, CYP3A51P, CYP46A1, CYP4B1, CYP4F11, CYP4F12, CYP4F26P,
CYP4F3, CYP4V2, CYP51A1, CYP51A1-AS1, CYREN, CYRIB, CYSLTR1, CYSLTR2, CYSTM1, CYTH1, CYTH2, CYTH3, CYTH4, CYTIP, CYTOR, CYYR1-AS1, CZIB, CZIB-DT, D2HGDH, DAAM1, DAB1, DAB1-AS1, DAB2, DAB2IP, DACH1,
DACT3, DACT3-AS1, DAD1, DAGLA, DAGLB, DALRD3, DANCR, DAND5, DANT2, DAO, DAP, DAP-DT, DAP3, DAPK1, DAPK2, DAPK3, DAPP1, DARS1, DARS1-AS1, DARS2, DAXX, DAZAP1, DAZAP2, DBF4, DBF4B,
DBI, DBIL5P, DBN1, DBNDD1, DBNDD2, DBNL, DBP, DBR1, DBT, DCAF1, DCAF11, DCAF12, DCAF13, DCAF15, DCAF17, DCAF4, DCAF5, DCAF6, DCAF7, DCAF8, DCAF8-DT, DCAKD, DCBLD1, DCBLD2, DCDC1,
DCDC2, DCDC2B, DCK, DCLK1, DCLRE1A, DCLRE1B, DCLRE1C, DCN, DCP1A, DCP1B, DCP2, DCPH1, DCPS, DCST2, DCSTAMP, DCTD, DCTN1, DCTN2, DCTN4, DCTN5, DCTN6, DCTN6-DT, DCTPP1, DCUN1D1, DCUN1D2,
DCUN1D3, DCUN1D4, DCUN1D5, DCXR, DCXR-DT, DDA1, DDAH2, DDB1, DDB2, DDC-AS1, DDHD1, DDHD1-DT, DDHD2, DDI2, DDIAS, DDIT3, DDIT4, DDIT4-AS1, DDN, DDN-AS1, DDR1, DDR2, DDRGK1, DDX1, DDX10,
DDX11, DDX11-AS1, DDX11L10, DDX11L2, DDX11L5, DDX17, DDX18, DDX19A, DDX19A-DT, DDX19B, DDX20, DDX21, DDX24, DDX25, DDX27, DDX31, DDX39A, DDX39B, DDX39B-AS1, DDX3P2, DDX3X, DDX41, DDX42, DDX43, DDX46,
DDX47, DDX49, DDX5, DDX50, DDX51, DDX54, DDX55, DDX59, DDX59-AS1, DDX6, DDX60, DDX60L, DEAF1, DECR1, DECR2, DEDD, DEDD2, DEF6, DEF8, DEFB1, DEFB124, DEFB130C, DEGS1, DEK, DELE1,
DENND10, DENND11, DENND1A, DENND1B, DENND1C, DENND2A, DENND2B, DENND2C, DENND2D, DENND3, DENND3-AS1, DENND4A, DENND4B, DENND4C, DENND5A, DENND5B, DENND5B-AS1, DENND6A, DENND6A-DT, DENND6B, DENR, DEPDC1B, DEPDC4, DEPDC5, DEPDC7,
DEPP1, DERA, DERL2, DESI1, DESI2, DET1, DEUP1, DEXI, DFFA, DGAT1, DGAT2, DGAT2-DT, DGAT2L6, DGAT2L7P, DGCR2, DGCR5-1, DGCR6L, DGCR8, DGKA, DGKD, DGKE, DGKG, DGKH, DGKQ, DGKZ,
DGLUCY, DGUOK, DGUOK-AS1, DHCR24, DHCR7, DHCR7-DT, DHDDS, DHDH, DHFR, DHFR2, DHH-AS1, DHODH, DHPS, DHRS1, DHRS11, DHRS12, DHRS13, DHRS3, DHRS4, DHRS4-AS1, DHRS4L1, DHRS4L2, DHRS7, DHRS7B, DHRS7C,
DHRS9, DHTKD1, DHX15, DHX16, DHX29, DHX30, DHX32, DHX33, DHX34, DHX35, DHX36, DHX37, DHX38, DHX40, DHX57, DHX58, DHX8, DHX9, DIABLO, DIAPH1, DIAPH1-AS1, DIAPH2, DIAPH2-AS1, DIAPH3, DICER1,
DICER1-AS1, DIDO1, DIMT1, DIMT1P1, DIO2, DIP2A, DIP2B, DIP2C, DIPK1A, DIPK2A, DIRAS2, DIRC3, DIS3, DIS3L, DIS3L-AS1, DIS3L2, DISC1, DISP3, DIXDC1, DKC1, DKFZP434A062, DKK2, DKKL1, DLAT, DLEC1,
DLEU1-AS1, DLEU2, DLG1, DLG1-AS1, DLG2, DLG4, DLG5, DLGAP1, DLGAP1-AS3, DLGAP1-AS6, DLGAP3, DLGAP4, DLGAP4-AS1, DLGAP5, DLK2, DLL1, DLL4, DLST, DLX1, DLX2, DLX2-DT, DLX3, DLX4, DLX6, DMAC2,
DMAC2L, DMAP1, DMBX1, DMC1, DMD, DMGDH, DMKN, DMP1-AS1, DMPK, DMTF1, DMTF1-AS1, DMTN, DMWD, DMXL1, DMXL2, DNA2, DNAAF1, DNAAF10, DNAAF11, DNAAF19, DNAAF3, DNAAF3-AS1, DNAAF4, DNAAF4-CCPG1, DNAAF5,
DNAAF8, DNAAF9, DNAH1, DNAH10, DNAH11, DNAH12, DNAH14, DNAH17, DNAH2, DNAH5-AS1, DNAH6, DNAH7, DNAH8, DNAI1, DNAI3, DNAI4, DNAI7, DNAJA1, DNAJA2, DNAJA2-DT, DNAJA3, DNAJB1, DNAJB11, DNAJB12, DNAJB13,
DNAJB14, DNAJB2, DNAJB4, DNAJB5, DNAJB5-DT, DNAJB6, DNAJB9, DNAJC1, DNAJC10, DNAJC11, DNAJC13, DNAJC14, DNAJC16, DNAJC17, DNAJC18, DNAJC19, DNAJC2, DNAJC21, DNAJC24, DNAJC25, DNAJC25-GNG10, DNAJC27, DNAJC27-AS1, DNAJC28, DNAJC3,
DNAJC3-DT, DNAJC30, DNAJC4, DNAJC5, DNAJC5B, DNAJC6, DNAJC7, DNAJC8, DNAJC9, DNAJC9-AS1, DNAL1, DNAL4, DNASE1, DNASE1L1, DNASE1L2, DNASE1L3, DNASE2, DNER, DNHD1, DNLZ, DNM1, DNM1L, DNM2, DNM3, DNMBP,
DNMBP-AS1, DNMT1, DNMT3A, DNMT3B, DNPEP, DNPEP-AS1, DNPH1, DNTTIP1, DNTTIP2, DOC2A, DOC2B, DOCK10, DOCK11, DOCK2, DOCK3, DOCK4, DOCK5, DOCK6, DOCK7, DOCK7-DT, DOCK8, DOCK9, DOHH, DOK1, DOK2,
DOK3, DOK4, DOK6, DOK7, DOLK, DOLPP1, DONSON, DOP1A, DOP1B, DOT1L, DPAGT1, DPCD, DPEP1, DPEP2, DPEP2NB, DPF1, DPH1, DPH3, DPH5, DPH5-DT, DPH6, DPH6-DT, DPH7, DPM1, DPM2,
DPP10, DPP10-AS1, DPP3, DPP4, DPP6, DPP7, DPP8, DPP9, DPPA2, DPPA4P2, DPY19L1, DPY19L2, DPY19L2P3, DPY19L3, DPY19L3-DT, DPY19L4, DPY30, DPYD, DPYS, DPYSL2, DPYSL3, DPYSL5, DQX1, DR1, DRAM1,
DRAM2, DRAP1, DRC1, DRC10, DRC12, DRC2, DRC3, DRC4, DRC5, DRC8, DRC9, DRG1, DRG2, DROSHA, DSC1, DSCAML1, DSCC1, DSCR9, DSE, DSEL-AS1, DSG2, DSN1, DST, DSTN, DSTYK,
DTD1, DTD2, DTHD1, DTL, DTNA, DTNB, DTNBP1, DTWD1, DTWD2, DTX2, DTX3, DTX3L, DTX4, DTYMK, DUBR, DUOX2, DUS1L, DUS2, DUS3L, DUS4L, DUSP1, DUSP10, DUSP11, DUSP12, DUSP13B,
DUSP14, DUSP15, DUSP16, DUSP18, DUSP2, DUSP21, DUSP22, DUSP23, DUSP28, DUSP29, DUSP3, DUSP4, DUSP5, DUSP6, DUSP7, DUSP8, DUSP9, DUT, DUTP6, DUX4, DVL1, DVL2, DVL3, DXO, DYM,
DYNC1H1, DYNC1I1, DYNC1I2, DYNC1LI1, DYNC1LI2, DYNC1LI2-DT, DYNC2H1, DYNC2I1, DYNC2I2, DYNLL1, DYNLL2, DYNLL2-DT, DYNLRB1, DYNLRB2, DYNLT1, DYNLT2, DYNLT2B, DYNLT3, DYNLT4, DYNLT5, DYRK1A, DYRK1B, DYRK2, DYRK3, DYRK3-AS1,
DYRK4, DYSF, DZANK1, DZIP1L, DZIP3, E2F2, E2F3, E2F4, E2F5, E2F6, E2F7, E2F8, E4F1, EAF1, EAF2, EARS2, EBAG9, EBF1, EBF4, EBI3, EBNA1BP2, EBP, EBPL, ECD, ECE1,
ECE2, ECH1, ECHDC1, ECHDC2, ECHDC3, ECHS1, ECI1, ECI2, ECI2-DT, ECM1, ECPAS, ECSIT, ECT2, EDARADD, EDC3, EDC4, EDEM1, EDEM2, EDF1, EDN1, EDN2, EDRF1, EDRF1-DT, EEA1, EED,
EEF1A1, EEF1A1P23, EEF1A1P35, EEF1A2, EEF1AKMT1, EEF1AKMT2, EEF1AKMT3, EEF1B2, EEF1D, EEF1E1, EEF1G, EEF2, EEF2K, EEF2KMT, EEFSEC, EEIG1, EEIG2, EEPD1, EFCAB10, EFCAB11, EFCAB13, EFCAB14, EFCAB14-AS1, EFCAB5, EFCAB6,
EFCAB6-DT, EFCAB7, EFCC1, EFEMP2, EFHB, EFHC1, EFHD1, EFHD2, EFL1, EFNA1, EFNA3, EFNA4, EFNA4-EFNA3, EFNA5, EFNB1, EFNB2, EFNB3, EFR3B, EFTUD2, EGF, EGFL7, EGFL8, EGFLAM-AS5, EGLN1, EGLN2,
EGLN3, EGOT, EGR1, EGR2, EGR3, EGR4, EHBP1, EHBP1L1, EHD1, EHD2, EHD3, EHD4-AS1, EHF, EHHADH, EHMT1, EHMT2, EI24, EID2, EID2B, EID3, EIF1, EIF1AD, EIF1AXP2, EIF1AY, EIF1B,
EIF2A, EIF2AK1, EIF2AK2, EIF2AK3, EIF2AK3-DT, EIF2AK4, EIF2B1, EIF2B2, EIF2B3, EIF2B4, EIF2B5, EIF2D, EIF2S1, EIF2S2, EIF2S3, EIF3B, EIF3D, EIF3E, EIF3F, EIF3G, EIF3H, EIF3I, EIF3J, EIF3J-DT, EIF3K,
EIF3L, EIF3M, EIF4A1, EIF4A2, EIF4A3, EIF4B, EIF4BP5, EIF4E, EIF4E1B, EIF4E2, EIF4E3, EIF4EBP1, EIF4EBP2, EIF4EBP3, EIF4ENIF1, EIF4G1, EIF4G2, EIF4G3, EIF4H, EIF5, EIF5A, EIF5A2, EIF5B, EIF6, EIPR1,
ELAC1, ELAC2, ELANE, ELAPOR1, ELAPOR2, ELAVL1, ELAVL4, ELAVL4-AS1, ELF1, ELF2, ELF3, ELF5, ELFN1-AS1, ELFN2, ELK1, ELK3, ELK4, ELL, ELL2, ELL3, ELMO1, ELMO2, ELMOD2, ELMOD3, ELN,
ELN-AS1, ELOA, ELOA-AS1, ELOB, ELOC, ELOF1, ELOVL1, ELOVL3, ELOVL5, ELOVL6, ELOVL7, ELP1, ELP2, ELP3, ELP4, ELP5, ELP6, ELSPBP1, EMB, EMBP1, EMC1, EMC1-AS1, EMC10, EMC2, EMC3,
EMC4, EMC6, EMC7, EMC8, EMC9, EMD, EME1, EME2, EMG1, EMG1-1, EMID1, EMILIN2, EML1, EML2, EML2-AS1, EML3, EML4, EML4-AS1, EML5, EML6, EMP1, EMP2, EMP3, EMSY, EMX1,
EMX2, EMX2OS, EN1, EN2, EN2-DT, ENAH, ENC1, ENDOD1, ENDOG, ENDOU, ENDOV, ENG, ENGASE, ENHO, ENKD1, ENKUR, ENO1, ENO1-AS1, ENO1P3, ENO2, ENO3, ENOPH1, ENOSF1, ENOX2, ENPP1,
ENPP2, ENPP3, ENPP5, ENSA, ENSG00000004866, ENSG00000063587, ENSG00000064489, ENSG00000100101, ENSG00000103472, ENSG00000105694, ENSG00000105793, ENSG00000105889, ENSG00000111671, ENSG00000111780, ENSG00000111850, ENSG00000115239, ENSG00000116957, ENSG00000119812, ENSG00000120341, ENSG00000120709, ENSG00000124224, ENSG00000124593, ENSG00000125385, ENSG00000125695, ENSG00000126861,
ENSG00000130703, ENSG00000133961, ENSG00000136315, ENSG00000137843, ENSG00000139323, ENSG00000140650, ENSG00000141858, ENSG00000141979, ENSG00000142539, ENSG00000144455, ENSG00000144785, ENSG00000145075, ENSG00000145391, ENSG00000145979, ENSG00000146147, ENSG00000148362, ENSG00000149557, ENSG00000150526, ENSG00000151067, ENSG00000151327, ENSG00000154874, ENSG00000156273, ENSG00000158169, ENSG00000158747, ENSG00000159216,
ENSG00000159239, ENSG00000159247, ENSG00000163156, ENSG00000163602, ENSG00000164053, ENSG00000164393, ENSG00000165121, ENSG00000166272, ENSG00000166848, ENSG00000167774, ENSG00000167807, ENSG00000168852, ENSG00000169084, ENSG00000169093, ENSG00000170919, ENSG00000171570, ENSG00000172014, ENSG00000172974, ENSG00000173366, ENSG00000174840, ENSG00000175779, ENSG00000176124, ENSG00000176659, ENSG00000176700, ENSG00000176882,
ENSG00000176912, ENSG00000176933, ENSG00000177337, ENSG00000177738, ENSG00000177770, ENSG00000178636, ENSG00000178882, ENSG00000179038, ENSG00000179082, ENSG00000179342, ENSG00000179420, ENSG00000180071, ENSG00000180385, ENSG00000180867, ENSG00000181135, ENSG00000181222, ENSG00000181227, ENSG00000181741, ENSG00000182057, ENSG00000182109, ENSG00000182257, ENSG00000182621, ENSG00000182722, ENSG00000183674, ENSG00000184220,
ENSG00000185168, ENSG00000186047, ENSG00000186152, ENSG00000186184, ENSG00000186301, ENSG00000186448, ENSG00000186854, ENSG00000186940, ENSG00000187534, ENSG00000187695, ENSG00000188002, ENSG00000188185, ENSG00000188223, ENSG00000188280, ENSG00000188365, ENSG00000188477, ENSG00000188850, ENSG00000196205, ENSG00000196266, ENSG00000196295, ENSG00000196605, ENSG00000196741, ENSG00000196826, ENSG00000196951, ENSG00000197099,
ENSG00000197182, ENSG00000197536, ENSG00000197912, ENSG00000197943, ENSG00000198106, ENSG00000198923, ENSG00000198948, ENSG00000200084, ENSG00000200488, ENSG00000200966, ENSG00000201066, ENSG00000201510, ENSG00000201533, ENSG00000201581, ENSG00000202249, ENSG00000202360, ENSG00000203307, ENSG00000203321, ENSG00000203441, ENSG00000203497, ENSG00000203546, ENSG00000203709, ENSG00000203761, ENSG00000203804, ENSG00000204003,
ENSG00000204055, ENSG00000204060, ENSG00000204429, ENSG00000204584, ENSG00000204685, ENSG00000204709, ENSG00000204860, ENSG00000204872, ENSG00000205361, ENSG00000205414, ENSG00000205534, ENSG00000205622, ENSG00000205794, ENSG00000205971, ENSG00000206120, ENSG00000206145, ENSG00000206417, ENSG00000206828, ENSG00000211676, ENSG00000211678, ENSG00000212127, ENSG00000212541, ENSG00000213016, ENSG00000213026, ENSG00000213060,
ENSG00000213148, ENSG00000213160, ENSG00000213204, ENSG00000213228, ENSG00000213297, ENSG00000213587, ENSG00000213590, ENSG00000213605, ENSG00000213711, ENSG00000213740, ENSG00000213888, ENSG00000213904, ENSG00000214141, ENSG00000214145, ENSG00000214189, ENSG00000214264, ENSG00000214289, ENSG00000214347, ENSG00000214369, ENSG00000214439, ENSG00000214533, ENSG00000214559, ENSG00000214646, ENSG00000214727, ENSG00000214812,
ENSG00000214900, ENSG00000214999, ENSG00000215006, ENSG00000215067, ENSG00000215146, ENSG00000215154, ENSG00000215158, ENSG00000215177, ENSG00000215237, ENSG00000215418, ENSG00000215440, ENSG00000215447, ENSG00000215464, ENSG00000215483, ENSG00000215486, ENSG00000215515, ENSG00000215790, ENSG00000215838, ENSG00000215878, ENSG00000216331, ENSG00000216519, ENSG00000216560, ENSG00000216621, ENSG00000216775, ENSG00000217041,
ENSG00000217404, ENSG00000217643, ENSG00000217746, ENSG00000217801, ENSG00000217825, ENSG00000217862, ENSG00000218018, ENSG00000218180, ENSG00000218772, ENSG00000218976, ENSG00000219993, ENSG00000220204, ENSG00000220377, ENSG00000220378, ENSG00000220412, ENSG00000220804, ENSG00000220871, ENSG00000220924, ENSG00000221031, ENSG00000221514, ENSG00000221990, ENSG00000223282, ENSG00000223396, ENSG00000223398, ENSG00000223401,
ENSG00000223419, ENSG00000223452, ENSG00000223458, ENSG00000223473, ENSG00000223475, ENSG00000223478, ENSG00000223485, ENSG00000223488, ENSG00000223503, ENSG00000223508, ENSG00000223546, ENSG00000223559, ENSG00000223599, ENSG00000223635, ENSG00000223653, ENSG00000223669, ENSG00000223672, ENSG00000223725, ENSG00000223734, ENSG00000223745, ENSG00000223768, ENSG00000223782, ENSG00000223791, ENSG00000223797, ENSG00000223799,
ENSG00000223804, ENSG00000223847, ENSG00000223910, ENSG00000223935, ENSG00000223946, ENSG00000223984, ENSG00000224032, ENSG00000224063, ENSG00000224078, ENSG00000224080, ENSG00000224086, ENSG00000224093, ENSG00000224157, ENSG00000224220, ENSG00000224260, ENSG00000224307, ENSG00000224311, ENSG00000224321, ENSG00000224322, ENSG00000224344, ENSG00000224412, ENSG00000224418, ENSG00000224441, ENSG00000224467, ENSG00000224493,
ENSG00000224497, ENSG00000224505, ENSG00000224535, ENSG00000224565, ENSG00000224579, ENSG00000224616, ENSG00000224620, ENSG00000224647, ENSG00000224662, ENSG00000224671, ENSG00000224727, ENSG00000224786, ENSG00000224834, ENSG00000224851, ENSG00000224856, ENSG00000224886, ENSG00000224897, ENSG00000224908, ENSG00000224916, ENSG00000224968, ENSG00000224988, ENSG00000225039, ENSG00000225122, ENSG00000225138, ENSG00000225142,
ENSG00000225173, ENSG00000225185, ENSG00000225193, ENSG00000225205, ENSG00000225216, ENSG00000225259, ENSG00000225264, ENSG00000225365, ENSG00000225370, ENSG00000225387, ENSG00000225398, ENSG00000225422, ENSG00000225442, ENSG00000225446, ENSG00000225448, ENSG00000225506, ENSG00000225511, ENSG00000225642, ENSG00000225675, ENSG00000225727, ENSG00000225742, ENSG00000225760, ENSG00000225762, ENSG00000225779, ENSG00000225806,
ENSG00000225850, ENSG00000225880, ENSG00000225885, ENSG00000225914, ENSG00000225969, ENSG00000225975, ENSG00000225978, ENSG00000225979, ENSG00000225981, ENSG00000226005, ENSG00000226067, ENSG00000226133, ENSG00000226149, ENSG00000226200, ENSG00000226209, ENSG00000226212, ENSG00000226213, ENSG00000226239, ENSG00000226243, ENSG00000226314, ENSG00000226419, ENSG00000226435, ENSG00000226441, ENSG00000226443, ENSG00000226468,
ENSG00000226472, ENSG00000226500, ENSG00000226520, ENSG00000226570, ENSG00000226580, ENSG00000226604, ENSG00000226652, ENSG00000226659, ENSG00000226747, ENSG00000226756, ENSG00000226773, ENSG00000226803, ENSG00000226822, ENSG00000226853, ENSG00000226856, ENSG00000226864, ENSG00000226886, ENSG00000226912, ENSG00000226968, ENSG00000227008, ENSG00000227014, ENSG00000227028, ENSG00000227036, ENSG00000227038, ENSG00000227068,
ENSG00000227160, ENSG00000227179, ENSG00000227195, ENSG00000227201, ENSG00000227245, ENSG00000227304, ENSG00000227397, ENSG00000227398, ENSG00000227413, ENSG00000227438, ENSG00000227486, ENSG00000227492, ENSG00000227508, ENSG00000227540, ENSG00000227543, ENSG00000227589, ENSG00000227634, ENSG00000227671, ENSG00000227682, ENSG00000227702, ENSG00000227706, ENSG00000227710, ENSG00000227773, ENSG00000227775, ENSG00000227790
